ESO51
Homo sapiens, Harmonizome dataset COSMIC Cell Line Gene Mutation Profiles

cell line derived from -666 (Catalogue of Somatic Mutations In Cancer)

Set type: cell line
Association: gene-cell line associations by mutation of gene in cell line
Measurement: gene mutation by data aggregation

Genes (423):
OR52E6 PTGS2 CHIA NR2F6 TLR2 FITM1 CMYA5 KMT2D OR2T4 ZFR CARD11 EFCAB5 IL16 PITPNM1 PMP2 MKRN3 KIF4B XPO7 NBPF14 ZBTB20 GUCY2C MUC16 LAMA2 PCDH15 CNTRL
MAPKAPK3 RNF152 PDE5A TMEM222 GPR101 UGT2B28 RECQL4 ORC4 EML5 NOX5 ADAM22 IGFN1 SGTA AP3B2 PCNX3 DPRX CRISP3 PHC3 SHPRH USP28 KANSL3 WNT5A ELMO1 RACGAP1 HEATR5B
OR8I2 HNRNPU KIAA0319 MYO18B DOP1A OR5L1 HMCN1 PTPRT ADAMTS2 RFWD3 TTN KCNQ3 CLEC4A PLCD3 ADAM15 BAZ2A VWF NAPSB OR1I1 ZNF598 MADD STYK1 ATXN3 LILRA5 BRINP3
CFAP74 ATP6AP1 GNAT1 POTEM MN1 ZIC1 SUMF1 MYO5A ENAM TET2 PTPN22 PRSS37 POLR3C PARVB C1QTNF12 POLR3A PARP9 MUC6 LRRK2 FNIP1 ROBO1 TRIM49B PPM1N RCN3 PASD1
ADAM19 ZBP1 SPTA1 PMEPA1 TTLL8 TRPC3 CYP39A1 AP3B1 FOLH1 KY PLA2G4C CCDC106 MSH5 SPHKAP FBXO9 UBXN7 RNASE13 CDKN2A APTX KCNJ3 GCN1 SIPA1L2 THBS3 IQSEC1 QTMAN
ZCCHC7 JCAD WNT8A ANP32A EPHA8 SLCO2A1 TPRKB CREBBP OR4C6 LCN2 ROBO2 MON2 GRIK1 MUC12 ABCA13 KCNA6 OLFM3 MICA PCLO ORM1 MIER1 ATP9B EIF4ENIF1 MAB21L2 HERPUD1
TPK1 HSPD1 GLI2 KHNYN DBR1 HNRNPUL1 BTBD8 FAM135B TEX14 DOCK5 SRRM2 MATN1 MCTP2 ATP1A4 ITPR2 TENM2 OR5AP2 TPTE GOLGA8IP PGBD3 TRPC7 CDH24 SCAF11 SRF NSMAF
RHO MXD1 MICU2 LAMC2 GPSM3 PABPC3 ITCH LCK SPATA20 PCSK5 CYP4X1 ZNF485 RUNX1T1 MYO5B FGF6 WWP1 TENM4 GOLGA6C NEDD4 ZW10 CEP120 PPL HCN1 CDK2 MTHFD2
PLXNA4 RFX6 DHTKD1 CD1E DOCK10 ZAP70 TFIP11 PCDH10 DDOST TMEM26 FGF10 CAMKK1 ZNF74 MYBBP1A CLEC4E LGI1 LRIG1 CORIN VAV3 FLG GRIN3B IQSEC3 SMC5 GLB1 NBEAL2
PRDM4 ZBTB48 ATP2A3 DYTN ANKRD39 SSUH2 MTAP SLC5A1 ASIC3 RPL35A TMEM219 SYNE2 TIMP4 MRTFA CITED1 COL22A1 SLC8A3 IL1RAPL2 SLC19A1 VRK1 IL17C GLRB WIZ URB1 ALPK3
TM2D3 LRRC43 CCDC60 ARSI LRIF1 OR8A1 MTUS2 HAAO ABCB5 CCDC14 COL5A1 VPREB3 SLC33A1 SNX17 FADS2 N4BP1 SCN4A CDC42BPA DCC SSTR5 DST CLUH HRH4 COL5A2 CES4A
ZFHX4 OR52H1 ATG2B SARS2 FIBIN CREB3L3 GPATCH2 TTLL7 PROZ SYTL5 PLIN4 PCDHB13 PDE9A ENOSF1 TAF1L TNFSF8 SLC30A2 NOD1 KCNA10 NRGN AMOTL2 H3-5 PNCK SLC2A11 ADORA2A
FES ANKRD17 TPCN1 NBPF10 APBB1IP PKD1 TSPAN9 COG3 PSMD5 TMEM132C NAB1 TMPRSS2 SLITRK6 PLEK2 HOXD3 PADI2 GPR141 KRTAP19-2 MCF2L SAA4 CHIT1 LRRC58 RELL1 PREX2 POTED
TIAM2 ANO7 FOXA3 PRR14L PPIG PTN TP53 ANK2 SYT15 GUCY1A2 DSEL HTR1F EEA1 HYDIN MAGI3 HFE AHNAK2 PDIA6 ZNF208 NUP210L HLA-B KIAA0408 TG NAF1 CRHR1
PIP4K2C MUC4 ASTE1 ZNF34 TMCC2 TYK2 AURKAIP1 ZNF284 HNRNPF OR4K13 FLNA ENGASE SF3B2 CDCP1 GLG1 SYNE3 OAS1 SMARCA5 GOT1 CNTNAP4 G6PC1 NEB MEIS1 ATP2C1 SH3TC1
ALPK2 KAZN ZNF541 HGSNAT HIVEP3 RTP1 KRT8 HEATR1 SCAMP5 USP33 MYBPC2 SCN3B RIMS2 ASTN1 TRIM16L A4GNT KIAA1671 ABCA12 CCDC158 MAN1A2 GRIA1 MYH4 DNAH11 PLSCR2 PHF20L1
RAB3GAP2 SLC45A4 GPI ARPP21 MACF1 ADAMTS19 NRAP NSUN6 TMEM161B FBXO17 MRPL27 MTSS1 SDK2 FAM133A KLF13 MYH13 PMS2 SRMS AHRR HPS3 DCHS2 GPN1 OBSCN
